# MYCN 21190229 CHIPSEQ SHEP21N HUMAN

Organism: Homo sapiens
Source: ChEA3, literature ChIP-seq library
Content: genes bound by the factor in one published ChIP-seq study

Putative targets (329):
ABCC4, AGPAT5, AK2, AKAP1, AKAP19, ALK, AMER1, AMPD3, ANAPC11, ANKFY1, ARHGAP11A, ASPH, ATG12, AURKB, BLK, BLTP3B, BOD1L1, BOLA3, C1QL4, CA12, CABP1, CACNB4, CAMKK1, CAPN7, CCDC112,
CCDC15, CCNB1IP1, CCP110, CDC25A, CDC6, CDC7, CDCA3, CDCA8, CDH18, CDHR3, CDPF1, CDRT4, CENPP, CENPU, CFAP69, CFAP97, CHEK1, CHIC1, CHM, CHPT1, CIBAR1, CKLF, CLCN6, CLDN10, CLDN23,
CLEC4A, CLN6, CLPB, CLYBL, CNTFR, COL21A1, COX17, COXFA4, CPEB4, CPLX2, CREB3L4, CREB5, CRLF3, CTAG2, CUL3, CYP27B1, CYP39A1, DARS2, DBF4B, DCHS2, DCLRE1C, DCP2, DCTN6, DCUN1D2, DCX,
DDX4, DEFB116, DHRS12, DIDO1, DLGAP5, DOCK3, DTL, DTWD2, EAF2, EEF1A1, EFCAB7, ELL3, ELMOD1, EME1, EMG1, ENSA, EPB41L4B, EPM2AIP1, ERBB4, ERICH1, ERN2, ESRP1, ESRRG, ETV5, FABP5P3,
FAM111B, FANCI, FARP1, FBXO16, FEN1, FLVCR1, FOXM1, FOXRED1, FRY, FZD3, GALNT16, GAN, GAP43, GATA2, GCOM1, GHITM, GPLD1, GPR3, GPRASP1, GRID1, GTF3A, GTPBP8, HAL, HDDC3, HDHD2,
HERC2, HLA-DPB1, HMGB3, HSD17B2, INA, INPP4A, INPP5D, IPO5, IQCB1, IQGAP2, IRX5, ITGB3BP, IVNS1ABP, JAGN1, JAM2, KAZN, KCNC2, KCTD16, KHDRBS3, KIAA0753, KIF11, KIF22, KIF4A, KLHDC9, KLHL3,
KNTC1, KRT8P12, LIG1, LINC02912, LIPT1, LSM3, LYAR, MAD2L1, MANEAL, MBTD1, MC4R, MED23, MED7, MEIS1, METTL1, MLH1, MMACHC, MPEG1, MPL, MRPL13, MRPL21, MRPL27, MRPL39, MSH5, MSR1,
MSX2, MTBP, MTERF3, MTFR2, MYO5B, NAE1, NCLN, NDC1, NDC80, NEFH, NFATC3, NGLY1, NIP7, NLN, NME2, NOSTRIN, NOVA1, NPL, NR6A1, NRG1, NUDCD1, NUF2, NUFIP1, NUP93, OAS3,
OR4K2, PAG1, PAQR5, PASK, PBX4, PCDH7, PCDHB10, PDE4A, PELP1, PFAS, PFDN4, PHF19, PHF20L1, PHF5A, PIGF, PIK3AP1, PIM1, PITX2, PLXNC1, POFUT1, POGZ, POLD3, POMK, POU4F1, PPFIA3,
PPIL6, PPM1B, PPP5C, PRELID2, PRR5L, PTGER2, PTPRC, PUS7L, RABL3, RAD18, RAD51AP1, RAET1E, RANBP17, RARRES1, RASSF5, RBBP6, RECQL5, RFT1, RPS15A, RRP1B, SAAL1, SACS, SAE1, SART3, SENP8,
SGK2, SGK3, SH3RF2, SHC4, SKIDA1, SLC22A13, SLC25A53, SLC26A2, SLC2A4, SLC4A8, SLC5A4, SLC60A1, SLC6A15, SLC7A2, SLC9A8, SLCO5A1, SMPD3, SPC25, SPRR3, SPRY3, ST8SIA4, STIM2, STRBP, STX18, SYT15,
TAP2, TBXAS1, TEC, TESMIN, TEX2, TGFBR1, TIMELESS, TMCO5A, TMEM126B, TMEM167A, TMEM255A, TMEM31, TMEM38B, TRNAU1AP, TROAP, TSLIG2, TTC33, TTK, TTLL11, TUBGCP4, TWNK, TXNDC16, UBE2C, UGGT2, ULK4P2,
USP1, USP2, USPL1, UTP18, WDFY2, WDR33, WDR4, WDR76, XPO7, XRCC4, ZBTB21, ZBTB9, ZNF239, ZNF283, ZNF300, ZNF320, ZNF420, ZNF502, ZNF524, ZNF543, ZNF556, ZNF573, ZNF660, ZNF671, ZNF678,
ZNF706, ZNF749, ZNF77, ZWILCH
